Organism: Mus musculus (genes given as human orthologs)
Source: Harmonizome dataset WikiPathways Pathways
Set type: pathway

Genes (10):
- SREBF1 (sterol regulatory element binding transcription factor 1)
- SIRT6 (sirtuin 6)
- HMGCR (3-hydroxy-3-methylglutaryl-CoA reductase)
- PPARA (peroxisome proliferator activated receptor alpha)
- SIRT1 (sirtuin 1)
- MTOR (mechanistic target of rapamycin kinase)
- NR1H3 (nuclear receptor subfamily 1 group H member 3)
- PPARGC1A (PPARG coactivator 1 alpha)
- LDLR (low density lipoprotein receptor)
- SREBF2 (sterol regulatory element binding transcription factor 2)

Set: SREBF and miR33 in cholesterol and lipid homeostasis(Mus musculus)
Link: http://www.wikipathways.org/instance/WP2084_r69904
